protein homooligomerization
Escherichia coli K-12, Gene Ontology annotations

The process of creating protein oligomers, compounds composed of a small number, usually between three and ten, of identical component monomers. Oligomers may be formed by the polymerization of a number of monomers or the depolymerization of a large protein polymer.

Identifier: GO:0051260
Synonyms: protein homooligomer assembly; protein homooligomer biosynthesis; protein homooligomer biosynthetic process; protein homooligomer formation
Parent terms: is a protein complex oligomerization
Child terms with annotated genes: protein homotetramerization (48); protein homotrimerization (9)
Aspect: biological process
Evidence codes: IDA direct assay; IMP mutant phenotype

Genes annotated directly (3):
- adhE (fused acetaldehyde-CoA dehydrogenase and Fe-dependent alcohol dehydrogenasealdehyde/alcohol dehydrogenase AdhE): acts upstream of or within, IDA PMID:31586059
- tar (methyl-accepting chemotaxis protein Tar): acts upstream of or within, IMP PMID:18931127
- mscS (small conductance mechanosensitive channel MscS): involved in, IDA PMID:12551944

Further genes annotated to more specific terms (57):
yihU dut gmhA hpt pepP fabI thrA matP ssuD ydfG nagA ompF ansA ppc rarA ppnN patD metC speA kbaY aspA gshB ldhA ridA dnaT
can ansB rapZ rihB gutQ rihA rne pyrB guaB gabD yeiG hiuH tauD ydiF pfkA gpt nadR betB folM glgC dcd hspQ cusC srlD pyrG
gldA ydjI kdsD rraA rhaA rfbA yieF
